Disease: hepatitis A
Species: Mus musculus
Database: Alliance of Genome Resources disease annotations
Description: A viral hepatitis that results in inflammation located in liver, has material basis in Hepatitis A virus (Hepatovirus ahepa), which is transmitted by ingestion of contaminated food or water, or transmitted by direct contact with an infected person. The infection has symptom fever, has symptom fatigue, has symptom loss of appetite, has symptom nausea, has symptom vomiting, has symptom abdominal pain, has symptom clay-colored bowel movements, has symptom joint pain, and has symptom jaundice.
Identifier: DOID:12549
Synonyms: infectious hepatitis; viral hepatitis A; viral hepatitis, type A
Parent terms: is a Enterovirus Infections; is a Human Viral Hepatitis
Evidence codes: IEA electronic annotation

Associated genes (5):
- Ace (angiotensin I converting enzyme): implicated via orthology, IEA based on ACE (Hsa)
- Ctla4 (cytotoxic T-lymphocyte-associated protein 4): marker via orthology, IEA based on CTLA4 (Hsa)
- Pdcd1 (programmed cell death 1): marker via orthology, IEA based on PDCD1 (Hsa)
- Tnf (tumor necrosis factor): marker via orthology, IEA based on TNF (Hsa)
- Xrcc1 (X-ray repair complementing 1): implicated via orthology, IEA based on XRCC1 (Hsa)
